# Cenani-Lenz syndactyly syndrome

Organism: Homo sapiens
Source: Alliance of Genome Resources disease annotations
Evidence codes: IAGP association of genotype and phenotype

A dysostosis characterized by syndactyly, malformation of the forearm and lower limb bones, renal hypoplasia or aplasia and that has material basis in homozygous or compound heterozygous mutation in the LRP4 gene on chromosome 11p11.

Associated genes (1):
- LRP4 (LDL receptor related protein 4): implicated, IAGP

Identifier: DOID:0090015
Synonyms: Cenani-Lenz Syndactyly; Cenani syndactylism; CLSS; syndactyly, Cenani-Lenz type; Syndactyly type 7; syndactyly type VII
Parent terms: is a syndactyly; is a dysostosis; is a genetic disease
